# syndromic X-linked intellectual disability Hedera type

Organism: Drosophila melanogaster
Source: Alliance of Genome Resources disease annotations
Evidence codes: IEA electronic annotation

A syndromic X-linked intellectual disability characterized by mild to moderate mental retardation and epilepsy that has material basis in mutation in the ATP6AP2 gene on chromosome Xp11.

Associated genes (3):
- al (aristaless): implicated via orthology, IEA based on ARX (Hsa)
- ATP6AP2 (ATPase H+ transporting accessory protein 2): implicated via orthology, IEA based on ATP6AP2 (Hsa)
- hbn (homeobrain): implicated via orthology, IEA based on ARX (Hsa)

Identifier: DOID:0060806
Synonyms: MRXE; MRXSH; syndromic X-linked intellectual developmental disorder, Hedera type; syndromic X-linked mental retardation, Hedera type; X-linked mental retardation with epilepsy
Parent terms: is a syndromic X-linked intellectual disability; is a epilepsy
